Organism: Macaca mulatta
Source: Gene Ontology annotations
Aspect: molecular function
Evidence codes: IBA biological aspect of ancestor; IEA electronic annotation

Genes annotated directly (1):
- FKRP (fukutin related protein): enables, IBA; IEA

Genes annotated directly: enables, IEA (11):
CRLS1 CEPT1 SAMD8 MCM8 CDIPT CHPT1 SELENOI DPAGT1 SGMS1 FKTN SGMS2

Further genes annotated to more specific terms (8):
AASDHPPT, GNPTAB, PGS1, PIGG, PIGN, PIGO, PTDSS1, PTDSS2

GO term: phosphotransferase activity, for other substituted phosphate groups
Catalysis of the transfer of a substituted phosphate group, other than diphosphate or nucleotidyl residues, from one compound (donor) to a another (acceptor).
Identifier: GO:0016780
Parent terms: is a transferase activity, transferring phosphorus-containing groups
Child terms with annotated genes: ceramide phosphoethanolamine synthase activity (3); UDP-N-acetylglucosamine-dolichyl-phosphate N-acetylglucosaminephosphotransferase activity (1); UDP-N-acetylglucosamine-lysosomal-enzyme N-acetylglucosaminephosphotransferase activity (2); holo-[acyl-carrier-protein] synthase activity (1); CDP-alcohol phosphatidyltransferase activity (6); phosphatidyltransferase activity (2); sphingomyelin synthase activity (3); 1-alkenyl-2-acylglycerol choline phosphotransferase activity (1); ceramide cholinephosphotransferase activity (3); mannose-ethanolamine phosphotransferase activity (3); L-serine-phosphatidylethanolamine phosphatidyltransferase activity (2); L-serine-phosphatidylcholine phosphatidyltransferase activity (1)
